Compounds and their targets, Probes & Drugs
Organism: Homo sapiens
Each line gives the genes, then the name.

SIGMAR1 (biochemical pActivity 6.03); PTAFR (biochemical pActivity 5.64); TACR1 (antagonist; biochemical pActivity 10.5; cellular pActivity 10.2; drug target) -> ORVEPITANT
SIGMAR1 (biochemical pActivity 6.08); TMEM97 (biochemical pActivity 5.73); CCR2 (antagonist; cellular pActivity 9.29; drug target) -> MK-0812
SIGMAR1 (biochemical pActivity 6.25); TMEM97 (biochemical pActivity 9.37) -> CM398
SIGMAR1 (biochemical pActivity 6.26) -> PD175012
SIGMAR1 (biochemical pActivity 6.28); GABRA1 (biochemical pActivity 5.43) -> A-1115226
SIGMAR1 (biochemical pActivity 6.45) -> PD217435
SIGMAR1 (biochemical pActivity 6.47); SCN2A (biochemical pActivity 4.83) -> PD189093
SIGMAR1 (biochemical pActivity 6.49) -> PD118285
SIGMAR1 (biochemical pActivity 6.51); EBP (biochemical pActivity 6.22) -> PD218096
SIGMAR1 (biochemical pActivity 6.52) -> PD242123
SIGMAR1 (biochemical pActivity 6.58); SLC18A3 (cellular pActivity 7.8) -> [123I]iodobenzovesamicol
SIGMAR1 (biochemical pActivity 6.59; cellular pActivity 7.53); TMEM97 (biochemical pActivity 6.62; cellular pActivity 8.07) -> Piperazinyl norbenzomorphane compound 2
SIGMAR1 (biochemical pActivity 6.85); GRIN1 (biochemical pActivity 6.24) -> DIOXADROL
SIGMAR1 (biochemical pActivity 6.92) -> PD217141
SIGMAR1 (biochemical pActivity 6.96) -> ETOXADROL
SIGMAR1 (biochemical pActivity 6.96); SLC6A4 (biochemical pActivity 6.44) -> WAY-313390
SIGMAR1 (biochemical pActivity 6.98) -> PD216990
SIGMAR1 (biochemical pActivity 7.03) -> PD091158
SIGMAR1 (biochemical pActivity 7.04) -> A-409108
SIGMAR1 (biochemical pActivity 7.04); SLC18A3 (inhibitor; biochemical pActivity 10.9; cellular pActivity 9.89) -> aminobenzovesamicol
SIGMAR1 (biochemical pActivity 7.05); TMEM97 (biochemical pActivity 7.24) -> DTG
SIGMAR1 (biochemical pActivity 7.08) -> PD218281
SIGMAR1 (biochemical pActivity 7.1) -> CP-39,332
SIGMAR1 (biochemical pActivity 7.1) -> PD217930
SIGMAR1 (biochemical pActivity 7.12); OPRK1 (biochemical pActivity 5.3) -> PD092909
SIGMAR1 (biochemical pActivity 7.2); TMEM97 (antagonist; biochemical pActivity 8.07); KCNH2 (biochemical pActivity 4.58; cellular pActivity 4.58) -> CT1812
SIGMAR1 (biochemical pActivity 7.21) -> PD217791
SIGMAR1 (biochemical pActivity 7.21); CHRM2 (agonist; biochemical pActivity 8.66); GPM3 (biochemical pActivity 7.1) -> [18F]FP-TZTP
SIGMAR1 (biochemical pActivity 7.28) -> PD089995
SIGMAR1 (biochemical pActivity 7.29) -> PD217456
SIGMAR1 (biochemical pActivity 7.3); HTR2C (cellular pActivity 5.63) -> PD242085
SIGMAR1 (biochemical pActivity 7.38) -> PPP, (+)
SIGMAR1 (biochemical pActivity 7.38) -> PD241424
SIGMAR1 (biochemical pActivity 7.38; cellular pActivity 7.38) -> PD242197
SIGMAR1 (biochemical pActivity 7.43; cellular pActivity 7.43) -> PD242251
SIGMAR1 (biochemical pActivity 7.47) -> PD241805
SIGMAR1 (biochemical pActivity 7.4; cellular pActivity 7.4) -> PD242254
SIGMAR1 (biochemical pActivity 7.51); GRIN1 (cellular pActivity 6.05); GRIN2B (cellular pActivity 6.05) -> PD241565
SIGMAR1 (biochemical pActivity 7.55) -> PD217216
SIGMAR1 (biochemical pActivity 7.55); OPRM1 (biochemical pActivity 6.57) -> PD223533
